Organism: Rattus norvegicus
Source: Gene Ontology annotations
Aspect: molecular function
Evidence codes: IMP mutant phenotype; ISO sequence orthology

Genes annotated directly (2):
- Slc6a4 (solute carrier family 6 member 4): enables, IMP PMID:15994310
- Cd300e (Cd300e molecule): enables, ISO

GO term: cocaine binding
Binding to cocaine (2-beta-carbomethoxy-3-beta-benzoxytropane), an alkaloid obtained from dried leaves of the South American shrub Erythroxylon coca or by chemical synthesis.
Identifier: GO:0019811
Parent terms: is a cation binding; is a heterocyclic compound binding
